Gene set: Decreased Airway Responsiveness MP:0002335
Species: Mus musculus
Database: Enrichr library MGI Mammalian Phenotype Level 4 2024
Set type: genes associated with a phenotype
Resource: http://www.informatics.jax.org/

Genes (20):
- Adora3 (adenosine A3 receptor)
- C3ar1 (complement component 3a receptor 1)
- Calca (calcitonin/calcitonin-related polypeptide, alpha)
- Ccr1 (C-C motif chemokine receptor 1)
- Ccr2 (C-C motif chemokine receptor 2)
- Cox4i2 (cytochrome c oxidase subunit 4I2)
- Cxcr2 (C-X-C motif chemokine receptor 2)
- Gstcd (glutathione S-transferase, C-terminal domain containing)
- Ifng (interferon gamma)
- Il10 (interleukin 10)
- Il13ra1 (interleukin 13 receptor, alpha 1)
- Il17rb (interleukin 17 receptor B)
- Il33 (interleukin 33)
- Il4 (interleukin 4)
- Il5 (interleukin 5)
- Kit (Kit proto-oncogene receptor tyrosine kinase)
- Ltb4r1 (leukotriene B4 receptor 1)
- Ngfr (nerve growth factor receptor (TNFR superfamily, member 16))
- Prkcq (protein kinase C, theta)
- Riox2 (ribosomal oxygenase 2)
